Organism: Homo sapiens
Source: Enrichr library huMAP
Set type: proteins that physically interact with the named protein or belong to its complex
Resource: http://proteincomplexes.org/

Genes (33):
DDX23, PRPF8, PRPF40A, SRRT, RBM25, HTATSF1, SNW1, SF3B3, SNRPD2, GPATCH11, PRPF19, SMNDC1, EFTUD2, EIF2S2, SF3A2, DDX17, SNRPB2, SF3B2, SF3A3, PHF5A, SF3A1, SNRPD1, KPNB1, SNRPN, DHX15,
CDC5L, PRPF6, SNRPF, SF3B5, SLC4A1AP, SART1, SF3B6, PRPF31

Set: SNRPA1
